# cerebellar ataxia type 43

Organism: Mus musculus
Source: Alliance of Genome Resources disease annotations
Evidence codes: IEA electronic annotation

An autosomal dominant cerebellar ataxia characterized by adult-onset, slowly progressive, gait and limb ataxia, often associated with peripheral neuropathy typically affecting the motor system that has material basis in heterozygous mutation in MME on chromosome 3q25.2.

Associated genes (1):
- Mme (membrane metallo endopeptidase): implicated via orthology, IEA based on MME (Hsa)

Identifier: DOID:0111745
Synonyms: SCA43; spinocerebellar ataxia 43
Parent terms: is a autosomal dominant cerebellar ataxia
